# disease of mental health

Organism: Caenorhabditis elegans
Source: Alliance of Genome Resources disease annotations
Further genes annotated only to more specific terms: 1696
Evidence codes: IEA electronic annotation

A disease that involves a psychological or behavioral pattern generally associated with subjective distress or disability that occurs in an individual, and which are not a part of normal development or culture.

Associated genes (87):
- let-418 (Protein let-418): implicated via orthology, IEA based on CHD5 (Hsa)
- acbp-5 (Acyl-CoA-binding domain-containing protein 6): implicated via orthology, IEA based on ACBD6 (Hsa)
- snt-3 (C2 domain-containing protein): implicated via orthology, IEA based on SYT1 (Hsa)
- ddb-1 (DNA damage-binding protein 1): implicated via orthology, IEA based on DDB1 (Hsa)
- rpn-5 (PCI domain-containing protein): implicated via orthology, IEA based on PSMD12 (Hsa)
- clp-8 (Calpain catalytic domain-containing protein): implicated via orthology, IEA based on CAPN15 (Hsa)
- htt-1 (HunTingTin gene family member;Serine/threonine-protein kinase TOR): implicated via orthology, IEA based on HTT (Hsa)
- unc-16 (JNK-interacting protein): implicated via orthology, IEA based on MAPK8IP3 (Hsa)
- K10B2.4 (Protein Asterix): implicated via orthology, IEA based on WDR83OS (Hsa)
- faah-5 (Amidase domain-containing protein): implicated via orthology, IEA based on Faah (Rno)
- chd-3 (Chromodomain-helicase-DNA-binding protein 3 homolog): implicated via orthology, IEA based on CHD5 (Hsa)
- rbr-2 (Lysine-specific demethylase rbr-2): implicated via orthology, IEA based on KDM5A (Hsa)
- trpp-10 (Trafficking protein particle complex subunit 10;Trafficking protein particle complex subunit TRAPPC10/Trs130 N-terminal domain-containing protein): implicated via orthology, IEA based on TRAPPC10 (Hsa)
- slo-1 (BK channel;Calcium-activated potassium channel slo-1): implicated via orthology, IEA based on KCNMA1 (Hsa)
- nono-1 (NOPS domain-containing protein;RRM domain-containing protein): implicated via orthology, IEA based on NONO (Hsa)
- slfl-5 (Tr-type G domain-containing protein): implicated via orthology, IEA based on GTPBP2 (Hsa)
- src-1 (Tyrosine protein-kinase src-1): marker via orthology, IEA based on Src (Rno)
- unc-64 (Syntaxin-1A homolog): implicated via orthology, IEA based on Stx1a (Mmu)
- rha-2 (Putative ATP-dependent RNA helicase rha-2): implicated via orthology, IEA based on DHX37 (Hsa)
- miz-1 (SP-RING-type domain-containing protein;Zmiz1 N-terminal tetratricopeptide repeat domain-containing protein): implicated via orthology, IEA based on ZMIZ1 (Hsa)
- faah-1 (Fatty acid amide hydrolase 1): implicated via orthology, IEA based on Faah (Rno)
- rnp-7 (U1 small nuclear ribonucleoprotein 70 kDa): implicated via orthology, IEA based on SNRNP70 (Hsa)
- alg-2 (Protein argonaute-1): implicated via orthology, IEA based on AGO2 (Hsa)
- ama-1 (DNA-directed RNA polymerase II subunit RPB1): implicated via orthology, IEA based on POLR2A (Hsa)
- ssl-1 (Helicase ssl-1): implicated via orthology, IEA based on SRCAP (Hsa)
- pak-1 (Serine/threonine-protein kinase pak-1): marker via orthology, IEA based on Pak1 (Rno)
- faah-3 (Amidase domain-containing protein): implicated via orthology, IEA based on Faah (Rno)
- C08H9.16 (Protein FRA10AC1 homolog): implicated via orthology, IEA based on FRA10AC1 (Hsa)
- ttc-5 (Tetratricopeptide repeat protein 5 OB fold domain-containing protein): implicated via orthology, IEA based on TTC5 (Hsa)
- ador-1 (G-protein coupled receptors family 1 profile domain-containing protein): implicated via orthology, IEA based on Adora1 (Rno)
- glr-3 (Glutamate receptor ionotropic, kainate glr-3): marker via orthology, IEA based on Gria2 (Rno)
- prps-1 (ribose-phosphate diphosphokinase): implicated via orthology, IEA based on PRPS1 (Hsa)
- gpb-1 (Guanine nucleotide-binding protein subunit beta-1;WD_REPEATS_REGION domain-containing protein): implicated via orthology, IEA based on GNB2 (Hsa)
- nkcc-1 (Solute carrier family 12 member 1;Solute carrier family 12 member 9): implicated via orthology, IEA based on SLC12A2 (Hsa)
- acy-4 (adenylate cyclase): implicated via orthology, IEA based on ADCY5 (Hsa)
- clp-10 (Calpain catalytic domain-containing protein): implicated via orthology, IEA based on CAPN15 (Hsa)
- npr-24 (G-protein coupled receptors family 1 profile domain-containing protein): implicated via orthology, IEA based on OPRD1 (Hsa); IEA based on Oprl1 (Rno) | marker via orthology, IEA based on Oprd1 (Rno), Oprk1 (Rno), Oprm1 (Rno)
- sph-1 (MARVEL domain-containing protein): marker via orthology, IEA based on Syp (Rno)
- alg-1 (Protein argonaute-1): implicated via orthology, IEA based on AGO2 (Hsa)
- ncam-1 (NCAM (neural cell adhesion molecule) homolog): marker via orthology, IEA based on Ncam1 (Rno)
- dlg-1 (Disks large homolog 1): marker via orthology, IEA based on Dlg4 (Rno)
- nlr-1 (Neurexin like receptor 1): implicated via orthology, IEA based on CNTNAP2 (Hsa)
- apg-1 (AP-1 complex subunit gamma): implicated via orthology, IEA based on AP1G1 (Hsa)
- ceh-16 (Homeobox protein engrailed-like ceh-16): implicated via orthology, IEA based on EN1 (Hsa)
- capg-2 (CAP-G condensin subunit): implicated via orthology, IEA based on NCAPG2 (Hsa)
- set-28 (SET domain-containing protein): implicated via orthology, IEA based on KMT2E (Hsa)
- seb-3 (G_PROTEIN_RECEP_F2_4 domain-containing protein): marker via orthology, IEA based on Crhr1 (Rno)
- hda-4 (Histone deacetylase 4): implicated via orthology, IEA based on HDAC4 (Hsa)
- T28D6.6 (Developmentally-regulated GTP-binding protein 1;OBG-type G domain-containing protein): implicated via orthology, IEA based on DRG1 (Hsa)
- dop-2 (Dopamine receptor 2): marker via orthology, IEA based on Drd2 (Rno)
- gei-3 (HMG box domain-containing protein): implicated via orthology, IEA based on Cic (Mmu)
- faah-2 (fatty acid amide hydrolase): implicated via orthology, IEA based on Faah (Rno)
- gid-7 (CTLH domain-containing protein;WD_REPEATS_REGION domain-containing protein): implicated via orthology, IEA based on WDR26 (Hsa)
- faah-6 (Amidase domain-containing protein): implicated via orthology, IEA based on Faah (Rno)
- ifa-1 (Intermediate filament protein A;Intermediate filament protein ifa-1): marker via orthology, IEA based on Gfap (Rno)
- rpm-1 (E3 ubiquitin-protein ligase rpm-1): implicated via orthology, IEA based on MYCBP2 (Hsa)
- rac-2 (Ras-related protein rac-2): implicated via orthology, IEA based on RAC3 (Hsa)
- src-2 (Tyrosine protein-kinase src-2): marker via orthology, IEA based on Src (Rno)
- mrck-1 (Serine/threonine-protein kinase mrck-1;non-specific serine/threonine protein kinase): implicated via orthology, IEA based on CDC42BPB (Hsa)
- acl-7 (Phospholipid/glycerol acyltransferase domain-containing protein): implicated via orthology, IEA based on Gnpat (Mmu)
- rpms-1 (PHR domain-containing protein): implicated via orthology, IEA based on MYCBP2 (Hsa)
- let-23 (Receptor tyrosine-protein kinase let-23;receptor protein-tyrosine kinase): marker via orthology, IEA based on Erbb2 (Rno), Erbb4 (Rno)
- kin-2 (cAMP-dependent protein kinase regulatory subunit): implicated via orthology, IEA based on PRKAR1B (Hsa)
- snt-2 (Synaptotagmin 2): implicated via orthology, IEA based on SYT1 (Hsa)
- kcnl-2 (Calmodulin-binding domain-containing protein): implicated via orthology, IEA based on KCNN2 (Hsa)
- ifa-3 (Intermediate filament protein ifa-3): marker via orthology, IEA based on Gfap (Rno)
- lat-1 (Latrophilin-like protein 1): implicated via orthology, IEA based on ADGRL1 (Hsa)
- H20J04.6 (Transmembrane protein 222): implicated via orthology, IEA based on TMEM222 (Hsa)
- C47G2.4 (G-protein coupled receptor-associated protein LMBRD2): implicated via orthology, IEA based on LMBRD2 (Hsa)
- yif-1 (Protein YIF1): implicated via orthology, IEA based on YIF1B (Hsa)
- smg-8 (Nonsense-mediated mRNA decay factor SMG8): implicated via orthology, IEA based on SMG8 (Hsa)
- snt-1 (C2 domain-containing protein;Synaptotagmin-1): implicated via orthology, IEA based on SYT1 (Hsa)
- math-33 (Ubiquitin carboxyl-terminal hydrolase 7): implicated via orthology, IEA based on USP7 (Hsa)
- tph-1 (Biopterin-dependent aromatic amino acid hydroxylase family profile domain-containing protein): marker via orthology, IEA based on Tph1 (Rno), Tph2 (Rno)
- mask-1 (Ankyrin repeat and KH domain-containing protein mask-1;K Homology domain-containing protein): implicated via orthology, IEA based on ANKRD17 (Hsa)
- crld-1 (Protein disulfide isomerase crld-1): implicated via orthology, IEA based on CRELD1 (Hsa)
- glr-1 (Glutamate receptor 1): marker via orthology, IEA based on Gria2 (Rno) | implicated via orthology, IEA based on GRIA4 (Hsa)
- dop-1 (Dopamine receptor 1): marker via orthology, IEA based on Drd1 (Rno)
- glr-2 (Glutamate receptor 2): implicated via orthology, IEA based on GRIA4 (Hsa) | marker via orthology, IEA based on Gria2 (Rno)
- npr-28 (G-protein coupled receptors family 1 profile domain-containing protein): implicated via orthology, IEA based on OPRD1 (Hsa)
- spop-1 (Speckle-type POZ protein homolog): implicated via orthology, IEA based on SPOP (Hsa)
- otub-4 (ubiquitinyl hydrolase 1): implicated via orthology, IEA based on OTUD5 (Hsa)
- ser-1 (G-protein coupled receptors family 1 profile domain-containing protein): marker via orthology, IEA based on Htr2a (Rno)
- clp-9 (Calpain catalytic domain-containing protein;RanBP2-type domain-containing protein): implicated via orthology, IEA based on CAPN15 (Hsa)
- faah-4 (Monoglyceride lipase faah-4): implicated via orthology, IEA based on Faah (Rno)
- plx-1 (Sema domain-containing protein): implicated via orthology, IEA based on PLXNA1 (Hsa)
- pqn-59 (Prion-like (glutamine/asparagine-rich) domain bearing protein pqn-59): implicated via orthology, IEA based on UBAP2L (Hsa)

Identifier: DOID:150
Synonyms: behavior disorders; Mental Disorder; mental disorders; Psychiatric Diagnosis; severe mental disorder; severe mental disorders
Parent terms: is a brain disease
Child terms with annotated genes: developmental disorder of mental health (898); sexual health disorder (1); impulse control disorder (5); personality disorder (19); cognitive disorder (794); substance-related disorder (551); somatoform disorder (6); sleep disorder (95); eating disorder (3); Schizophrenia Spectrum and Other Psychotic Disorders (225); Neurodevelopmental Disorders (913); Trauma and Stressor Related Disorders (14)
